Golgi to endosome transport (GO:0006895)
Homo sapiens, miEAA, GO Annotations indirect mature

microRNAs (177):
hsa-miR-4662b, hsa-miR-3646, hsa-miR-4681, hsa-miR-106b-5p, hsa-miR-7111-3p, hsa-miR-151a-5p, hsa-miR-340-3p, hsa-miR-4662a-5p, hsa-miR-376a-3p, hsa-miR-3663-5p, hsa-miR-6776-5p, hsa-miR-27a-3p, hsa-miR-4635, hsa-let-7b-5p, hsa-miR-19a-3p, hsa-miR-324-3p, hsa-miR-4703-5p, hsa-miR-6808-5p, hsa-miR-34a-5p, hsa-miR-4684-5p, hsa-miR-7-5p, hsa-miR-548c-3p, hsa-miR-15b-5p, hsa-miR-30b-5p, hsa-miR-217-5p,
hsa-miR-520d-5p, hsa-miR-3529-3p, hsa-miR-6836-5p, hsa-miR-6736-5p, hsa-miR-4433b-3p, hsa-miR-4326, hsa-miR-373-5p, hsa-miR-138-2-3p, hsa-miR-6780a-3p, hsa-miR-7853-5p, hsa-miR-4701-5p, hsa-miR-4716-5p, hsa-miR-6508-5p, hsa-miR-6881-3p, hsa-miR-371a-5p, hsa-miR-5680, hsa-miR-27b-5p, hsa-miR-5006-3p, hsa-miR-181d-5p, hsa-miR-2115-3p, hsa-miR-4435, hsa-miR-3620-3p, hsa-miR-181b-5p, hsa-let-7f-5p, hsa-miR-605-3p,
hsa-miR-20a-5p, hsa-miR-3675-3p, hsa-miR-130a-3p, hsa-miR-204-5p, hsa-miR-6132, hsa-miR-20a-3p, hsa-miR-6720-5p, hsa-miR-3151-3p, hsa-miR-6131, hsa-miR-1301-5p, hsa-miR-125b-5p, hsa-miR-17-5p, hsa-miR-487a-5p, hsa-miR-4747-5p, hsa-miR-200b-3p, hsa-miR-335-5p, hsa-miR-200c-3p, hsa-miR-19b-3p, hsa-miR-374a-5p, hsa-miR-431-5p, hsa-miR-1909-3p, hsa-miR-181c-5p, hsa-miR-4709-3p, hsa-miR-3666, hsa-miR-301a-3p,
hsa-miR-26b-5p, hsa-miR-8067, hsa-miR-4295, hsa-miR-124-3p, hsa-miR-20b-5p, hsa-miR-4701-3p, hsa-miR-524-5p, hsa-miR-377-3p, hsa-miR-7158-3p, hsa-miR-6827-3p, hsa-miR-5196-5p, hsa-miR-320a-3p, hsa-miR-224-3p, hsa-miR-511-5p, hsa-miR-454-3p, hsa-miR-4647, hsa-miR-429, hsa-miR-215-5p, hsa-miR-451a, hsa-miR-6865-3p, hsa-miR-152-3p, hsa-miR-548s, hsa-miR-940, hsa-miR-186-5p, hsa-miR-6502-5p,
hsa-miR-148a-3p, hsa-miR-8078, hsa-miR-95-5p, hsa-miR-548ao-5p, hsa-miR-6893-5p, hsa-miR-192-5p, hsa-miR-372-5p, hsa-miR-16-5p, hsa-miR-221-3p, hsa-miR-527, hsa-miR-5692a, hsa-miR-1185-5p, hsa-miR-4446-5p, hsa-miR-6807-3p, hsa-miR-4722-5p, hsa-miR-27b-3p, hsa-miR-4426, hsa-miR-485-3p, hsa-miR-140-3p, hsa-miR-378a-3p, hsa-miR-6782-5p, hsa-miR-181c-3p, hsa-miR-1262, hsa-miR-222-3p, hsa-miR-155-5p,
hsa-miR-519d-3p, hsa-let-7a-5p, hsa-miR-487b-5p, hsa-miR-218-5p, hsa-miR-200a-3p, hsa-miR-103a-3p, hsa-miR-544a, hsa-miR-130b-3p, hsa-miR-588, hsa-miR-371b-5p, hsa-miR-6742-3p, hsa-miR-3187-3p, hsa-miR-513a-5p, hsa-miR-485-5p, hsa-miR-211-5p, hsa-miR-128-3p, hsa-miR-4755-3p, hsa-miR-548ax, hsa-miR-518a-5p, hsa-miR-4755-5p, hsa-miR-105-5p, hsa-miR-93-5p, hsa-miR-3714, hsa-miR-661, hsa-miR-548at-5p,
hsa-miR-326, hsa-miR-6832-3p, hsa-miR-141-3p, hsa-miR-522-3p, hsa-miR-3120-3p, hsa-miR-623, hsa-miR-30a-5p, hsa-miR-203b-3p, hsa-miR-504-3p, hsa-miR-92a-3p, hsa-miR-409-5p, hsa-miR-6849-3p, hsa-miR-6722-3p, hsa-miR-193b-3p, hsa-miR-148b-3p, hsa-miR-616-5p, hsa-miR-606, hsa-miR-3192-3p, hsa-miR-6771-3p, hsa-miR-181a-5p, hsa-miR-21-5p, hsa-miR-3942-5p, hsa-miR-6512-3p, hsa-miR-4433a-3p, hsa-miR-4781-3p,
hsa-miR-301b-3p, hsa-miR-1-3p
